Organism: Homo sapiens
Source: Enrichr library Elsevier Pathway Collection
Set type: genes taking part in a curated pathway
Resource: http://www.transgene.ru/disease-pathways/

Genes (20):
- ABCC8 (ATP binding cassette subfamily C member 8)
- CPE (carboxypeptidase E)
- CREB1 (cAMP responsive element binding protein 1)
- DPP4 (dipeptidyl peptidase 4)
- GCG (glucagon)
- GCK (glucokinase)
- GIP (gastric inhibitory polypeptide)
- GIPR (gastric inhibitory polypeptide receptor)
- GLP1R (glucagon like peptide 1 receptor)
- INS (insulin)
- ITPR1 (inositol 1,4,5-trisphosphate receptor type 1)
- KCNJ11 (potassium inwardly rectifying channel subfamily J member 11)
- MTPN (myotrophin)
- NEUROD1 (neuronal differentiation 1)
- ONECUT2 (one cut homeobox 2)
- PCSK1 (proprotein convertase subtilisin/kexin type 1)
- PDX1 (pancreatic and duodenal homeobox 1)
- SLC2A1 (solute carrier family 2 member 1)
- SLC2A2 (solute carrier family 2 member 2)
- SYTL4 (synaptotagmin like 4)

Set: Insulin Secretion
